# NEUROD2 (neuronal differentiation 2)

Organism: Homo sapiens
Source: ChEA3 tissue library, circulatory
Content: genes co-expressed with the factor in samples of this tissue

Co-expressed genes (300):
CXCL14, ATAD3C, BTBD7P1, BMPR1B, GDPGP1, KCNJ15, RP11-38O23.4, ZNG1C, FAM184B, TNFSF13B, MARVELD2, NCALD, NPM1P40, GON4L, PARD6B, LRAT, MSX1, SHOX, S1PR2, ME2, NDUFV3, RAD54L2, PRRG3, PSG2, GPM6A,
RP11-536P16.3, PTAFR, RNF168, SLC13A5, RFPL4AP3, FLVCR1, CTD-3020H12.3, PRR20FP, RP11-1292F20.1, RP11-165D20.1, RP11-19P22.3, RP11-296L20.1, RP11-441G8.1, RP11-529I21.2, TSPY14P, TSPY25P, RP11-707M1.9, RAB12, ZNF121, RP11-812E19.9, SLC5A4P1, AC011155.1, RP11-252C24.2, EFNA5, RP11-698E18.1,
AC092580.2, RP11-44M6.3, GU182351.10, RPSAP48, RIPOR2, SERPINA13P, AC000111.5, RP11-12D5.4, OR11L1, UBE2W, PLEKHA3, CACNA1D, OR4H6P, SOX11, MTCO2P8, SHISAL2A, SLC25A37, GOLGA6L6, FOXP1, CHST12, GMFB, LGI1, BX072566.1, HEPACAM, DNASE1,
EML6, ZNF397, CTD-2324A24.2, MORC2, TPH1, MLLT3, CABP2, FAM197Y1P, IGLV3-24, MRPL57P1, PHKG1P4, ELOCP11, ELOCP16, RP11-160K17.1, RP11-407N17.2, OR51A1P, FAM166AP9, ZNF419, IGHV3-47, AP003068.18, RPS6KA6, RRP15, LYPD5, SKIDA1, RP11-462B18.1,
PDE11A, MTND4P1, RP4-569D19.5, RP11-762H8.2, AC006022.4, ZC3H8, FAM186A, CYP4F8, TCEANC, NANOG, ONECUT3, NABP1, GSDMA, FBXO48, RP11-217O12.1, PLEKHS1, KCNJ14, CTD-2521M24.4, ZNF26, AP1M1, LRRC19, HNRNPDP2, FBXL18, PLA2G2D, PAQR8,
NEUROD1, ADAM6, FBXO27, NCMAP, CA5A, CD47, CHST5, ANKRD22, MOGAT3, SSTR2, RP11-813B8.1, OR6R1P, RP11-797H7.6, CTD-3093B17.2, TRDV2, C3orf70, MTCO1P43, RP3-406C18.1, TRAV28, KRTAP10-9, AP006288.1, GU182351.6, RP11-795A2.3, RP11-646J21.7, SCIN,
ALG14, WASF5P, USP8, ZBTB8B, AC010287.1, PHB1P17, CYP3A5, PHACTR1, MOBP, BCL11A, MYO15A, GOLM2, SLITRK5, SLC36A2, CADM1, ZNF835, TRIM72, SPG7, RASSF6, MARVELD3, ETFBKMT, RP11-96J19.4, ZNF713, OR9Q2, MEFV,
MTND4P5, RP11-231P20.2, AC009965.1, RP11-10O17.1, CTD-2613O8.1, RO60, CYP1A2, RP11-386B1.1, UPB1, ACTR3BP2, KLRK1, ENPP7P13, RP11-756D7.1, AC008984.5, OR7E156P, TRMT112P4, ZNF396, CNR2, CHDH, IGHV4-55, ST8SIA1, RP11-617J18.1, RP5-1198O20.5, RP3-425C14.7, ADGRD2,
RP11-358N4.3, CEP43, RSKR, GIPR, SLC22A6, ZNF527, LILRA2, PTGES3L, ZNF665, UQCRHL, CDKL1, ZNF114, KLHL33, OXA1L, RP4-701O16.5, NUGGC, TMEM68, KB-1980E6.2, ZNF969P, CDC20B, CFAP68, GAPDHP53, GOLGA6L16P, RP11-347H15.6, OR56A7P,
C1orf167, TAAR4P, DPPA4, ZNF333, GCNT3, ZNF285, GPR85, TSLIG3C, TTC22, ZNF385C, SALL1P1, CNDP1, PGBD4, GPR35, KRTAP10-13P, TOGARAM2, ZNF268, ADD2, OR2A15P, SERBP1P2, IGHD3-9, MACC1, RP11-286N22.8, IGKV1D-37, DDX25,
FFAR4, ANKRD45, IGLV7-46, EIF5P2, UBL5P1, CNNM2, RP11-561N12.8, SNRPGP11, SPATA17, METTL21A, CEPT1, BSND, CCNB3P1, SLC24A2, LRRC74B, RP11-111M22.2, ZNF99, IDO2, BTN3A2, ANKS1B, CETN1, KCNJ3, SFI1, PLA2G4D, RP11-586D19.1,
SLITRK4, LCMT2, FGF23, KCNA7, HYKK, RP4-808O4.2, NEDD9, OR5D3, EFCAB11, CDY18P, ZC3H12D, NEFMP1, CFAP251, CTD-2007N20.1, CCT6B, CACNA1A, IGHVII-20-3, KCNG4, VDAC1P8, HNF4A, RNF149, ANKS4B, KLHL35, GSTO2, AC016712.1
